# Carotid Atherosclerosis

Organism: Homo sapiens
Source: DisGeNET, all sources
Class: Disease or Syndrome

Score 0.3 or more (11):
APOE, CCL2, AGT, GSTP1, TP53, HMOX1, PLAU, FASLG, PODXL, CD163, MRAS

Score 0.1 to 0.3 (5):
- ACE (angiotensin I converting enzyme)
- PON1 (paraoxonase 1)
- SMARCA4 (SWI/SNF related BAF chromatin remodeling complex subunit ATPase 4)
- CFDP1 (chromatin remodeling protein CFDP1)
- CDKN2B-AS1 (CDKN2B and CDKN2A antisense cis and trans regulatory RNA 1)

Score below 0.1, mostly text-mined (203):
MTHFR, NOS3, TLR4, APOB, CRP, FABP4, CETP, MMP9, PLA2G7, ADIPOQ, AGTR1, DPP4, GSTM1, GSTT1, IL6, LDLR, MMP3, MPO, SPP1, HPSE, CXCL16, NLRP3, PCSK9, ABCA1, ALDH2,
CX3CR1, CYBA, ECE1, FABP2, GSTM2, IL18, LEP, LGALS3, LPA, MMP1, TNFRSF11B, PPARG, LGMN, SELE, SOD2, TRIB3, PNPLA3, COL18A1, ACAA1, ACHE, ADAR, ADCYAP1R1, PLIN2, AGRP, AGTR2,
ALB, AKR1B1, ALOX5, ANXA5, ARSA, ARSB, AXL, BGLAP, BMPR1B, KLF5, CD14, CD36, CDH13, CDKN2A, CHI3L1, CLU, KLF6, CSE1L, CST3, CTNND1, CTSS, CYP11B2, DECR1, DUSP2, ENG,
ESR1, F5, F10, FABP5, FGB, FOXO1, GAS6, GCG, GLO1, GLP1R, GNB3, GPT, SERPIND1, HFE, HGF, HOXC6, HP, HSPB1, HSPB2, HSP90AA1, HSP90AB1, ICAM1, IGF2, IL1B, IL1RN,
IL17A, IRS1, ITGA2, ITGB2, ITGB3, KDR, LCAT, LCN2, LGALS3BP, LIPC, LMNB1, LUM, MAOA, MBL2, MMP2, MMP7, MMP8, MMP12, NPY, PNP, PCSK6, SERPINE1, PAPPA, PCNA, PDE4D,
PDGFRB, ENPP1, PLA2G1B, PLA2G2A, PTGDS, PTH, PTX3, REN, RGS2, CX3CL1, CXCL12, SELP, SREBF2, STAT1, THBD, TLN1, TLR2, TYRO3, UCP2, VEGFA, TAM, BRAP, PLA2G6, PSMG1, MARCO,
TNFSF12, HSPB3, ARTN, KL, GSTO1, GDF15, BCAR1, HDAC9, MERTK, CXCR6, PPARGC1A, VASH1, SIRT1, DKK3, HPGDS, DUOX2, ADIPOR1, IL17D, HDL3, DUOX1, DYM, ATG16L1, SOX6, ANGPTL8, RETN,
JPH3, AS3MT, ACE2, SLC5A7, ADIPOR2, EHMT1, MAP1LC3B, IL33, MUC16, APOA5, GSTO2, ZNF688, PHACTR1, IL27, OR10A4, CIMT, MIR146A, MIR155, MIR19A, MIR217, MIR223, TNFSF12-TNFSF13, MIR638, CCR2, ZGLP1,
TMX2-CTNND1, HOXC-AS1, MIR6740

UMLS: C0577631
